hippocampus development (GO:0021766)
Mus musculus, miEAA, GO Annotations indirect mature

microRNAs (178):
mmu-let-7a-5p mmu-let-7b-5p mmu-let-7c-5p mmu-let-7d-5p mmu-let-7e-5p mmu-let-7f-5p mmu-let-7g-5p mmu-let-7i-5p mmu-miR-105 mmu-miR-10a-5p mmu-miR-10b-5p mmu-miR-1187 mmu-miR-1192 mmu-miR-1195 mmu-miR-1198-5p mmu-miR-1199-5p mmu-miR-124-3p mmu-miR-125b-1-3p mmu-miR-1264-3p mmu-miR-126a-5p mmu-miR-128-3p mmu-miR-129-1-3p mmu-miR-129-2-3p mmu-miR-129-5p mmu-miR-1306-5p
mmu-miR-133a-3p mmu-miR-134-5p mmu-miR-136-5p mmu-miR-138-5p mmu-miR-139-5p mmu-miR-141-3p mmu-miR-148a-3p mmu-miR-149-5p mmu-miR-150-5p mmu-miR-155-5p mmu-miR-15a-5p mmu-miR-16-5p mmu-miR-17-5p mmu-miR-181a-5p mmu-miR-183-5p mmu-miR-185-5p mmu-miR-186-5p mmu-miR-1894-5p mmu-miR-1896 mmu-miR-1901 mmu-miR-192-5p mmu-miR-1943-5p mmu-miR-1953 mmu-miR-1961 mmu-miR-1970
mmu-miR-19b-3p mmu-miR-1a-3p mmu-miR-200a-3p mmu-miR-200b-3p mmu-miR-200c-3p mmu-miR-202-3p mmu-miR-204-5p mmu-miR-205-5p mmu-miR-20a-5p mmu-miR-211-5p mmu-miR-215-5p mmu-miR-2183 mmu-miR-219a-5p mmu-miR-223-3p mmu-miR-24-3p mmu-miR-26a-5p mmu-miR-26b-5p mmu-miR-27a-3p mmu-miR-291a-3p mmu-miR-291a-5p mmu-miR-291b-5p mmu-miR-294-3p mmu-miR-295-3p mmu-miR-297a-5p mmu-miR-297b-3p
mmu-miR-297b-5p mmu-miR-297c-5p mmu-miR-298-5p mmu-miR-29a-3p mmu-miR-301b-3p mmu-miR-302a-3p mmu-miR-302b-3p mmu-miR-302d-3p mmu-miR-3057-3p mmu-miR-3059-5p mmu-miR-3064-5p mmu-miR-3065-5p mmu-miR-3072-3p mmu-miR-3082-5p mmu-miR-3085-3p mmu-miR-3089-5p mmu-miR-3090-3p mmu-miR-3097-3p mmu-miR-30e-5p mmu-miR-3100-5p mmu-miR-3110-5p mmu-miR-324-3p mmu-miR-329-3p mmu-miR-337-3p mmu-miR-338-5p
mmu-miR-339-5p mmu-miR-340-5p mmu-miR-342-3p mmu-miR-344-3p mmu-miR-344d-3p mmu-miR-344e-3p mmu-miR-345-3p mmu-miR-3473a mmu-miR-3473c mmu-miR-3473d mmu-miR-3474 mmu-miR-34b-5p mmu-miR-362-3p mmu-miR-362-5p mmu-miR-377-3p mmu-miR-384-3p mmu-miR-3963 mmu-miR-3971 mmu-miR-410-3p mmu-miR-425-5p mmu-miR-429-3p mmu-miR-449a-5p mmu-miR-450b-3p mmu-miR-466a-3p mmu-miR-466a-5p
mmu-miR-466d-3p mmu-miR-466d-5p mmu-miR-466e-3p mmu-miR-466e-5p mmu-miR-466f-3p mmu-miR-466g mmu-miR-466h-3p mmu-miR-466i-3p mmu-miR-466i-5p mmu-miR-466k mmu-miR-466l-3p mmu-miR-466l-5p mmu-miR-466m-3p mmu-miR-466n-3p mmu-miR-466o-3p mmu-miR-466p-5p mmu-miR-466q mmu-miR-467f mmu-miR-467g mmu-miR-471-3p mmu-miR-488-3p mmu-miR-495-3p mmu-miR-5046 mmu-miR-509-5p mmu-miR-5107-5p
mmu-miR-511-3p mmu-miR-5110 mmu-miR-5113 mmu-miR-5125 mmu-miR-5127 mmu-miR-5135 mmu-miR-541-5p mmu-miR-582-5p mmu-miR-599 mmu-miR-664-3p mmu-miR-665-3p mmu-miR-666-5p mmu-miR-669c-3p mmu-miR-669f-3p mmu-miR-669m-3p mmu-miR-674-5p mmu-miR-687 mmu-miR-692 mmu-miR-706 mmu-miR-709 mmu-miR-712-5p mmu-miR-717 mmu-miR-741-3p mmu-miR-758-3p mmu-miR-7b-5p
mmu-miR-882 mmu-miR-9-5p mmu-miR-98-5p
